# enzyme linked receptor protein signaling pathway (GO:0007167)

Organism: Caenorhabditis elegans
Source: WormEnrichr library GO Biological Process GeneRIF Predicted zscore
Set type: genes predicted for the term from their co-expression with genes already linked to it

Genes (200):
zfp-1, unc-36, gar-2, Y53F4B.12, aex-3, M02E1.1, Y44A6C.1, jip-1, dip-2, dop-5, Y42A5A.1, nsy-1, cah-6, DH11.5, mnk-1, pitp-1, K05F1.6, mef-2, Y54G2A.11, ags-3, T12A7.2, unc-41, qui-1, rga-6, daf-19,
ilcr-1, zag-1, nlf-1, snt-4, egl-30, nhr-1, unc-1, C14A11.2, F54C8.6, shl-1, rgs-1, ZC581.9, C02B10.3, gbb-1, unc-16, K02A6.3, unc-80, plc-1, nrsn-1, nssp-70, fos-1, vab-3, kpc-1, rbf-1, frm-8,
sipa-1, dpy-21, M03C11.1, vhp-1, dlk-1, pqn-62, cpna-5, mig-38, mfsd-6, pqn-18, unc-26, mgl-3, snt-1, tps-1, frm-3, mvk-1, Y97E10AR.1, inx-1, Y54G2A.26, nhr-4, W06H8.6, hlh-30, nhl-3, nhr-88, pll-1,
rpm-1, frm-7, T13H5.1, dyc-1, Y43F8C.3, fmil-1, ptp-1, R05G6.10, C46H11.10, dmsr-1, bug-1, camt-1, F28E10.1, ptp-3, hif-1, F57A8.1, arrd-17, ckr-2, trk-1, unc-2, F21D12.3, arrd-6, pde-3, unc-77, wdfy-3,
ist-1, ckk-1, unc-73, ndrr-2, lst-2, F58D5.5, F28C1.3, unc-103, grk-1, F54E4.3, W05H12.1, gar-3, T19C3.4, olrn-1, nex-4, unc-14, nep-26, nlr-1, F33G12.6, sol-1, R06C1.6, H01G02.3, pdfr-1, egl-8, magu-2,
cnb-1, F21C10.3, nhr-19, mpz-1, tom-1, nhr-32, apl-1, mml-1, rgs-6, C29H12.6, sem-4, C17H11.6, F10E7.9, pef-1, K09F5.6, jph-1, svop-1, kin-29, hda-4, pac-1, spv-1, sad-1, unc-79, epc-1, lgc-55,
aat-5, syd-1, trp-1, nca-2, unc-70, cdgs-1, marc-5, snf-11, ZC443.3, nnt-1, T01D3.3, dsh-1, sma-9, clip-1, ptl-1, sup-12, ncx-4, nrx-1, miz-1, nhr-40, Y64G10A.7, gpa-7, ccb-1, lin-59, bam-2,
F31E3.2, C35E7.4, let-526, dep-1, unc-10, T14B1.1, unc-9, fbxl-1, unc-13, daf-5, jnk-1, sup-37, twk-13, gpcp-1, F07H5.4, tent-5, F38B7.3, tag-180, tpa-1, acy-1, rei-2, F26F12.3, cdka-1, pkc-1, atln-2
